microRNA: hsa-miR-199a-5p
Species: Homo sapiens
Database: ENCORI (starBase), predicted sites supported by Argonaute CLIP-seq

Targets (1586):
TSPAN13 FAM53B PKDCC HSPA4 ADAM22 COX6A1 HOXC6 YEATS4 PLXNA2 JMY ACVR1 AL033529.1 SIK3 KDM1B CNPY2 TGFB2 CTSZ MTMR9 GPBP1L1 SLC24A2 ZFP2 SOCS5 TUBA1B MRPL9 COLGALT1
ASPH NF2 SESN2 CCN2 CCDC120 USP14 STX6 SH3KBP1 ATP8B2 STX2 SAMHD1 MNT ZBTB47 SPIN1 TSC22D1 C1GALT1C1 MMP15 HDGF AFF1 SNAP29 ARHGEF17 SPTBN1 MAP3K9 KHNYN LTAP1
HDAC7 TTL PTGFRN GNG5 SURF4 PRKCA COA1 ANKS6 PARD6B UBP1 UBXN2B SLC7A2 SORL1 CCBE1 DDHD2 CACNA2D2 WDR45B POFUT1 CHTF8 MPDZ JPT2 GUCD1 RIMS4 TMEM9 MAB21L1
CNNM1 TSPAN3 BRAT1 CLASP1 CD200 ZBTB20 MAFG RBFOX2 FYCO1 JKAMP NRIP1 GFM1 LRRC14 AGGF1 VPS37C PPP6C FAM234A HK2 NCOA2 C11orf68 BCL2L11 SUMF2 SHOC2 GOT2 RAB40C
ZNF124 CSNK1D FDFT1 RGS5 ARHGAP29 CCDC71L SLC12A9 LUZP1 YPEL1 LDOC1 BCL9L RGL1 ISCA2 ZNG1A KCTD2 DGCR2 TSPAN9 FBXL18 TXLNG ZNF419 UBN2 PDLIM5 CYB5B TRIM11 RAP2A
AL031708.1 HACD3 PITHD1 RNF217 IP6K1 UBAP1 ATP1B3 SH3BP5L VPS26A CSF3 ATP13A2 BTBD3 AP1G1 CEMIP2 ZNF12 UPF1 IPO8 SELENOI TAX1BP1 OSTM1 COL19A1 PGR KIAA1217 SMCR8 ARHGAP33
BRD4 PLXND1 TEF SH3BGRL3 SCARB2 TTPAL TACSTD2 PIK3C2A ZBTB14 PRKAB2 HIPK2 ZNF480 CEP170B IL6 MED20 SERINC3 RHOBTB1 RAD23B NAT1 ATP2B2 PLAGL2 JAG1 IGF2 MLEC EFNA4
RXRA MTDH RNF26 NDST1 ST3GAL4 MAP3K5 PHF6 SLC35F6 SEC16A UBR3 DHCR7 DHX15 ZNF641 POFUT3 WASHC2A DGKD MYH9 ATXN7 CALCOCO1 CHD7 IFIT2 TBL1XR1 TEX261 ROGDI AC008758.1
AL441992.2 MAP2K4 XPOT YOD1 RAB22A MIER3 GPX3 FBXO28 RAD51C CAV1 FNBP1 SPOUT1 FBP1 EFS SMAD5 VAMP3 HDAC1 SNTB2 TBC1D13 ITGA6 MBLAC2 KPNB1 AGAP1 WDTC1 SGTB
RFC5 PKM HIGD2A ARID1A CTDSP1 RUNX1T1 ARFRP1 NFIL3 ZSWIM4 ZBTB5 CREBZF ZNF385A GRB2 IFNAR1 ATF6 TSKU PRKAR1A MEF2D ARRDC3 RHEBL1 PTPN12 TMED4 GALNT10 ADAT2 ARHGAP19
UBE2O HECTD3 RER1 ADNP2 MRPL12 NCBP3 PHF2 ZNF780A FADS1 EBP BHLHE40 MCAM CNOT6 MTMR12 SLC44A1 POMK ZBTB44 PURB ID1 ZNF776 ALDH1A2 ZMIZ1 MRPL58 CLDN4 FBXW11
HECTD2 FOXD2 EFR3A FZD4 IGDCC3 SLC25A44 TRAF7 RAPGEF3 TRIOBP WAPL CDKN1A PIGY GPR180 BCORL1 LPGAT1 UBL3 MBNL1 TSPAN5 UNKL SLC1A5 PEG10 FZD6 MTHFR NR1D2 AC002310.4
ARSK RPN2 ZNF264 VASH2 ZNF84 PHB1 USPL1 RALA VPS13C ATXN3 ZNF609 PREP AC131160.1 ZDHHC21 LCLAT1 DCBLD2 TBC1D5 ZBTB46 MOB4 INSIG1 SCAF11 MBNL2 SEPTIN11 RAB10 THUMPD3
UBE2R2 STK38L RAB21 NACC2 CD83 METAP2 RGMB DCAF7 PIGN RIC8A GTPBP1 EXTL3 DNAJB1 PPRC1 PTAR1 CYB561D2 DYRK1A MCFD2 HEG1 SPRED3 NAPB SDHAF2 EPB41L3 ATP6V1D CTU2
DDX3X APPL1 ZNF547 TSPAN6 PGAP6 TATDN2 PIGS PI4KB SURF6 OTUD4 LCOR UBE2L3 CCSAP ART3 FOXK1 GNL3L MAPK9 MBD3 MBNL3 UBE4B CYB561 STK4 AHNAK2 RAB5A ZNF441
RBM12B C3orf52 RAB1B AC068946.2 DNAJC13 ARIH1 PREX1 ZDHHC9 LPL AC015813.2 CASP2 SPRYD3 GTF3C4 CD276 LEPROTL1 NUAK1 PDCD4 NOTCH2 ZNF747 ZNF564 RNF4 PRPF40A SKIDA1 AQP3 SLC25A13
NAA40 PXN ENDOD1 MTMR6 AP1S2 NDRG1 FHDC1 BNIP3L SMIM13 ELOF1 MOSMO GCFC2 BLCAP DCAF17 TIMM17A SMC1A G6PD TAOK1 VPS29 CTSF YPEL5 DTNA TIMCC MUC3A ATP5IF1
AL157935.2 PLA2G15 FAM222B ETS1 CTSL GRPEL2 ABAT ABHD17C ERMP1 TMEM184C WIPF2 AKT2 VCL IRF2BPL SLC5A3 CLIC4 NSMF MN1 CDH1 FAM241A XPO4 CNOT9 CEP44 ARL8B C1QTNF6
NCSTN CRNKL1 CD93 ZCCHC14 DHRS2 H6PD SIRT1 RTL6 SLC7A5 RNF123 ZNF652 PCDH1 ABHD13 POFUT2 NIPSNAP1 NUP50 AMOTL2 GPRC5A ZNF544 LIN28B PPM1A CNIH2 BRPF3 ZNF561 METAP1
RIGI LYSMD3 MYLIP PTK2 MAP6D1 MCM4 ZNF91 VEZF1 KIT CLCN7 RAD21 ARHGDIA CAMSAP2 CREB3L2 ABI2 CRKL ZCCHC24 DERPC PYGL MBD2 CPSF6 EPS15 TMX4 MYO18A ADM2
RBM33 CLK2 LRATD2 CBX5 RABGAP1 CPD MATCAP1 DCLRE1B CDC42BPB CDCA5 ROCK1 COL5A3 FAM32A SNX10 CYTH1 SOX4 ATG14 CHPT1 ZNF689 DDN ZNF573 OPA3 MAFK DMRT3 TTC3
CXCL6 UBE2G1 CERK NDEL1 TP53INP1 CELSR1 SLC24A3 SESN1 CHD3 B3GALNT2 LARP4 ARPC4 FIGN SCD5 TF CADM1 VTI1B HEATR3 AGPAT3 KLF12 KRT80 RRAGC BCAM DES ARHGAP21
INO80D MTMR3 YWHAG HLA-DQA1 RIT1 CEBPA SULF1 SLC6A15 GLE1 R3HDM2 MAML1 TANC2 IMP3 GRHL2 TSR2 USP38 ABCC5 KDM2A GLIPR1 CHCHD7 AKAP1 TSPAN14 NPAS2 TSN MFSD6
SS18 DCUN1D2 BMF TAF9B TMUB1 COL8A1 DUS4L-BCAP29 VPS37B AUTS2 LASP1 RAB12 AC022384.1 ACAP2 TRIM65 USB1 TFPI PPM1F GIT1 PTPN11 MED13L RNF11 KDM6A ZNF439 PHACTR2 TCEA1
HIRA ENG GPN2 MAPK14 LONRF2 HTT SACS NCBP2 LSM14B PHYHIP TMEM43 ZDHHC18 C8orf88 SGSH FBRS MAP3K3 C8orf33 ACLY ADGRL4 NFYA PRTG DYNLL2 CNBP KREMEN1 MAP4K3
ELMO1 RUNX1 SUSD6 DAZAP1 BGN SPINDOC ESYT1 JAK1 PIP4K2A PAN3 CXCL1 PIGB MRRF JUNB OGA NECTIN1 ZNF266 HIC2 PIGA PHC2 BCAP29 MAFB PON2 GPD2 CCR7
NAA15 SAPCD2 DUSP10 ELAVL1 PDE4D PALS1 NCR3LG1 EIF1AX ZNF614 BLOC1S5-TXNDC5 AC132217.2 MARF1 RANBP1 ZNF35 RBSN SLC38A7 CZIB FOSL2 ADIPOR1 ANKRD13C KLHL18 TXNDC12 TET3 IRF9 ZMAT2
PSAP TERF1 FBXL14 LARP1 SLC35B3 RFX7 TAF5L CLCN4 ILF2 C5orf24 SLC19A2 TRIB2 PPM1B PCYOX1 TMPO RDX SEC61A1 BCLAF1 ANKRD1 ARRDC2 SPHK2 EWSR1 ARHGAP5 PMP22 HYCC2
NCEH1 PI4KA RLIM ZFP90 HYOU1 OTUD5 SEPTIN9 STK24 MARK4 SNRNP48 SOX5 KLF11 LAMC1 RPS6KA2 ANAPC5 CBX1 NUP210 SNTB1 SLC16A14 WDR76 AGPAT5 GPATCH2L ECE1 NOTCH3 GNAI3
AREL1 WHAMM EXOC8 OSBP2 RNF157 DEK CENPO ARSB IQSEC1 DCAKD RCHY1 EIF4EBP2 DHCR24 ABL2 TRIB3 KPNA6 STK35 ZNF704 SH3PXD2A EMC10 NCOR1 MRAS MIDEAS LZTR1 POC1B-GALNT4
SEPTIN8 TIMMDC1 MMP2 MSL2 ELF3 STX3 CDC14B PTPN21 BACH1 ZYG11B PPFIBP1 HDDC2 ELF4 SF1 EIF5B SP1 DHX33 SSR3 CPLX2 TMEM248 NEMP1 DICER1 AAK1 METTL2A NFKBIE
ERLIN1 SEC11A MAN1A2 DENND4B RAC1 TBC1D8 MED4 KLHL31 NFYC CARNMT1 SETD7 ARPP19 BROX DST TOM1L2 BLTP1 PDPK1 FURIN CDC7 TRIO TMEM245 ERAP1 C19orf12 PLEKHB2 CLSTN3
MICALL1 TMEM267 ZNF14 SGCB EDC3 SRSF6 GCNT2 ENPP2 ABHD14B PAFAH1B1 SMC4 PEAK1 GPATCH4 TNRC6B PNPLA6 BBC3 VAMP4 RASSF3 RTN3 FGF2 PTPN9 COG5 MAPKAPK3 SLC23A2 ETS2
ITPRIPL2 TMEM123 ZSCAN25 TEAD1 VEGFA NT5E ARHGEF12 SMARCD1 S1PR1 ATG4D SH3BP2 DCAF8 DDX21 AGPS ACTG1 AL049844.1 TET2 MAVS SMARCA2 PPP6R3 RBL1 WDR1 MARK1 UCK1 F2R
FAM169A HOPX SEC24C VGLL3 ACVR2B GATD1 AFG3L2 HOXB6 SLC39A13 AC244197.3 LARP4B S100A16 KLF9 PDE2A EIF4H COPB2 MAPK1 ZNF24 PCSK6 CDH2 TMX2 RALGAPA1 MTURN SLC31A1 SECISBP2L
TNRC6A VASP RFFL E2F3 TEX2 CDCA7L TERF2 AFTPH RANBP2 MEF2A ST6GALNAC6 KLK6 ANKRD50 NR2C2 KRT8 COL4A2 NBEAL2 ANK3 SLC35E1 INTS2 ARRB1 MAP2K7 PPP1R9A HM13 KIAA1549
LIMD2 NHEJ1 FBXO10 PFAS GBP1 PPFIA1 HTATIP2 TYMS ZNF778 MRTO4 CFL2 MFSD12 MYBBP1A GOLGA7 PPIL2 ARID2 SLC25A25 SUCLG1 PHTF2 VPS26C WDR6 SMC5 SCD RAB11FIP4 PGRMC2
KIF1A CRYBG3 DAG1 STK40 SCAMP1 TBC1D22B BCL7A ST14 DDX17 MECP2 EPHA2 NRBP2 SLC16A2 ABHD10 PPP2R3A CCDC85C CMPK1 MVB12B STARD3 VASH1 SLC13A3 PLEC H2BC5 PTPRJ ZNF765
MSL1 RAP1A CREB3L1 ALKBH5 TFAP2A KLHL23 DLST MYRF MIDN HNRNPF SS18L1 SMAD3 RASSF2 UBE2S RPLP0 SLC7A11 C1RL SRF DENND6A ASB6 RAB11FIP1 ZDHHC16 RBM24 CHIC1 ALS2
PLXNA1 CLIP1 UBR1 ACTR8 MAPRE2 FOXJ3 CLTC NIPA1 SOS2 GRIA2 PAXBP1 SUN1 EIF2AK1 SERPINB9 ARHGAP1 TMED5 GOLGA3 U2SURP SLC35B4 CSRNP2 HK1 TOR1B GOSR1 CBX2 THSD4
POLR1G CHEK1 GPRC5B PKN3 MAPK1IP1L GNPTAB ADGRL1 MAPRE3 CLDN6 OGFOD3 ZBTB18 SMPD4 ZNF773 PPP1CC DNMT3B PRP4K PLOD1 PM20D2 ALPK3 FRY TMEM259 ADNP DDI2 PYGB RNF213
SPRYD7 COX10 PLD1 EPAS1 PTPRU APPBP2 CYP51A1 SAT1 SMARCAD1 SLC35F2 IGFBP6 KIF11 KIFC2 RBBP4 IBA57 HIF1A NAV1 AL445685.3 RAB7A SFXN1 IRF2BP2 PODXL2 SUCO UBE2Q2 AC018809.3
MAPK8IP2 AC010422.6 SLC2A1 SRSF1 MAPRE1 CRTC3 AGO1 PBRM1 UBE3C IGF2BP3 PRSS8 MAP1B MFN2 UCHL1 BAZ2A COL5A1 GOSR2 WNT5A MRPL49 BCAT1 MED22 NFIC ATRNL1 TRIM62 CUL4B
WDR82 UHMK1 ASPNAT DCTN2 HOXA11 ZNF621 TASOR NECTIN2 TCERG1 ZWILCH RGS16 SLF2 MAX SH3BP4 TMEM63B LHFPL2 HMGA1 CHGA AMD1 EPDR1 LRRC61 THRAP3 LDLR B3GAT3 POGK
CEP120 CYREN TSC22D3 UCN2 APAF1 ZNF516 USP24 IQANK1 SYNM VPS35 SLC27A4 BAG1 ATRX TPMT CANT1 APOA2 UGCG GULP1 CDK13 ARHGAP12 NDUFS5 PRKAG2 TBL1X RBM47 TUBA1C
CLOCK MAGT1 BEND3 CRIM1 AHCYL2 NSD2 ATG9A CALM1 SEMA4D CORO1A MAL2 PODXL APMAP SLC35A4 ATOSB NDUFS2 PDXDC1 CACNB2 DEPDC1B PANK3 CAV2 HOXA10 ZNF180 UBL5 HOXA3
KCTD16 ITGA3 PPP2R1A ATXN2L CERS6 TUBB6 PLEKHF2 HMGCS1 URGCP USP46 SLC38A2 ACP2 ARID5B SYNJ2 SLC25A23 FNDC3A SUV39H2 DCAF10 SLC1A4 BTF3L4 TRIL PPM1L RBM23 IGFBP7 MPRIP
TXNRD1 TRAK1 CAPRIN1 EEIG1 PPP2R2C ZNF598 CALM3 EXOC7 PDE3B H2BC21 WIPI2 CENPX CECR2 CD59 PAFAH1B2 NAA30 WASL ZNF140 SLC16A1 ITGA8 AP003108.2 GTF3C1 SLC39A9 RETREG2 LIN7C
MKLN1 GNAI1 WBP11 SERPINE1 DUSP18 ZNF808 CACUL1 PDZD8 ZNF319 ARCN1 ZNF850 TMBIM1 NUFIP2 HHIP GNA13 EXTL2 SNAPIN NTN1 CNOT6L NUDT5 FXN KITLG NAB1 TNPO2 NLK
FADS2 ZNF384 MIEF1 PICK1 ZNF430 DPP8 SHANK3 ARMH3 RPL30 MOB1B FSD1 PLK3 SPOPL HSPB1 GNS YARS1 FLT1 EP300 PPIL4 AC005520.1 CDKN1B CAD GPC1 ARHGAP17 CDCA4
ZKSCAN8 RTL8C KDM6B MXI1 ZNF700 DLGAP4 TMEM97 KCNAB1 ZFC3H1 GON4L PROSER1 SH2B3 ZNF512B RPS6KA3 PDE7A ZNF195 MARK3 KCTD21 MICAL3 OSBPL5 NFE2L1 NDUFA13 ARIH2 MTMR2 CHST10
LUC7L3 TMEM135 ZNF226 MAPK10 ASAP2 SMARCC2 ENAH ABLIM1 ZNF202 MMS19 FXR1 CLCN3 ANKRD52 USP47 ZBTB33 SUN2 SLC35H1 GLO1 ENSA CEP85L REV3L KLF10 CDH5 SLC9A1 M6PR
ITPRIP IGF2BP1 RGS10 LMO4 GYS1 ASAH1 TRIM25 XPNPEP3 PUM1 RABIF MRPL14 ANO5 PPME1 MRPS23 COL1A1 POLR1E USP37 GRK3 CDKN2AIP YKT6 SLC7A14 RNF41 TUBG1 IDS SDCBP
SRSF2 GIMAP7 SMARCE1 COMT KANSL1L KAT7 GLYR1 RIMOC1 ABCD3 AXL RPL37A EPB41 MGAT4B SCLY OCRL RAB5B ILRUN UNC119B ADCY6 CCND2 CD274 SLC9A8 DCP1A ARL6IP6 EFNB2
CNN2 UAP1L1 EIF3B LSM11 POM121C PYURF KMT2E PHACTR4 AP2B1 LMAN2L TSPO H2AZ2 YIPF6 MATCAP2 NCAM1 ZNF687 CNR1 AL136295.5 ILF3 NPC1 NHSL3 FUBP1 ZNF669 SNX9 SREK1
OSBPL8 S1PR2 KPNA4 BET1L TMEM80 SERBP1 ZDHHC8 CASP9 COL12A1 AC073508.2 MYCBP DPYSL2 JOSD1 PBXIP1 MRPL19 PACS1 MINK1 BTG2 SIN3A C22orf39 MFHAS1 LXN CAP1 FAM53C PREPL
MRPS35 NRP1 ATP9A MXD4 GIGYF2 SLC35F1 GSE1 TRIM71 NAGK MRPL28 CDC37 CRAMP1 PFKFB3 P2RX7 ZBTB8A MTPN UBE2F-SCLY BTLA ATP6V0E2 ZBTB42 GALNT4 HSPA5 TXNDC5 HMGXB4 SLC6A6
RBMXL1 EHD2 KDELR1 TMEM127 ZNF468 ZNF559 PLSCR4 IGFBP5 CCAR2 RELA TACC1 PPP2R1B GMEB1 GATAD2A BTBD7 TMEM168 ACD TNFRSF21 FBXO41 ATP6V0A1 LTBR ZNF562 CNIH4 LIFR HIF1AN
NACC1 PLAU HECTD1 PRPF3 EDC4 SLC25A37 UNG GRK2 BTN2A2 FSTL4 JCAD GLYCTK ABCA1 PC CRELD1 IVNS1ABP SCCPDH GPS1 LNPK CPOX ZBED4 SLC20A1 ZNF211 GANAB ZCCHC2
ZFP91 SNX5 FUT9 LIMCH1 ACVR1B B4GAT1 CEP55 SEC22C SIK1 YY1AP1 PPIB RSPRY1 AL353671.1 DIAPH1 ZKSCAN1 CBX6 ARL6IP1 PHF12 ARPC5L RCC2 PHC3 GLUL ZNF410 ANK2 CCNA2
ZNF589 ZNF763 TRIM2 NPEPPS C21orf91 ZNF709 ZKSCAN5 C6orf89 JAM3 EDEM1 NCS1 ZHX3 CERS5 NDRG4 NOTCH1 RPL15 AEN WEE1 SLC6A9 B4GALT5 SF3B3 KCTD12 KDM3B ONECUT2 MALT1
PRAG1 AKAP13 GSK3B PITPNB TMEM164 ZNF555 BSG FAM76B REPS2 ZNF714 AKAP11 ATAD3A CDK5R1 LINGO1 SNN ANTXR2 MX1 EEA1 EZH1 RFC1 CLSTN1 CCT6A IL1RAP AP2A1 GPRIN3
DAP NPM1 MLLT10 NPLOC4 IFFO2 TM9SF3 MAP3K11 C6orf120 NUCKS1 RALBP1 DERL2 CLPB ARAF CDC25A ARHGAP35 CBX3 DPP9 MLC1 YAP1 RHEB UBE2Q1 APH1A TRAPPC10 DNAJA2 HMGA2
STARD7 RAB31 OAS3 ACOX1 HLTF TMEM200B ZNF791 MON1B NQO1 AGO4 ELK3
